Organism: Homo sapiens
Source: Enrichr library PFOCR Pathways 2023
Set type: genes read from a pathway figure of a published paper
Resource: https://pfocr.wikipathways.org/

Genes (22):
AJUBA, ALK, EGF, EGFR, EPHB2, ERBB4, FGFR3, GLS, HIF1A, IRS1, ITCH, LATS1, LATS2, MAK, MERTK, MET, NANOG, PDK1, RET, SOX2, STAT3, TAFAZZIN

Gene set: PMC7463967 F4
Study: PMC7463967
